# familial adult myoclonic epilepsy 5

Organism: Xenopus tropicalis
Source: Alliance of Genome Resources disease annotations
Evidence codes: IEA electronic annotation

A familial adult myoclonic epilepsy characterized by onset of seizures in adolescence, followed by the development of cortical myoclonic tremor that has material basis in homozygous or compound heterozygous mutation in the CNTN2 gene on chromosome 1q32.1.

Associated genes (1):
- cntn2 (contactin 2): implicated via orthology, IEA based on CNTN2 (Hsa)

Identifier: DOID:0111691
Synonyms: early-onset epilepsy 5 with or without developmental delay; FAME5; familial cortical myoclonic tremor and epilepsy 5; familial cortical myoclonic tremor with epilepsy 5; FCMTE5
Parent terms: is a autosomal recessive disease; is a familial adult myoclonic epilepsy
